Compound: VINBLASTINE
Species: Homo sapiens
Database: DGIdb

Targets (33):
- ABCB1 (ATP binding cassette subfamily B member 1): DTC
- ABCB4 (ATP binding cassette subfamily B member 4): NCI
- BRAF (B-Raf proto-oncogene, serine/threonine kinase): JAX-CKB
- CDKN1A (cyclin dependent kinase inhibitor 1A): NCI
- CGA (glycoprotein hormones, alpha polypeptide): NCI
- CSF2 (colony stimulating factor 2): NCI
- CYP3A4 (cytochrome P450 family 3 subfamily A member 4): PharmGKB
- GMNN (geminin DNA replication inhibitor): DTC
- GSTM1 (glutathione S-transferase mu 1): PharmGKB
- KLK3 (kallikrein related peptidase 3): NCI
- MMP2 (matrix metallopeptidase 2): NCI
- NF1 (neurofibromin 1): CGI
- NOP2 (NOP2 nucleolar protein): NCI
- NR1I2 (nuclear receptor subfamily 1 group I member 2): PharmGKB
- PTHLH (parathyroid hormone like hormone): NCI
- TBXA2R (thromboxane A2 receptor): NCI
- TRH (thyrotropin releasing hormone): NCI
- TUBA1A (tubulin alpha 1a): DTC
- TUBA1B (tubulin alpha 1b): DTC
- TUBA1C (tubulin alpha 1c): DTC
- TUBA3C (tubulin alpha 3c): DTC
- TUBA3D (tubulin alpha 3d): DTC
- TUBA3E (tubulin alpha 3e): DTC
- TUBA4A (tubulin alpha 4a): DTC
- TUBB (tubulin beta class I): inhibitor; DTC, GuideToPharmacology, TEND, TdgClinicalTrial
- TUBB1 (tubulin beta 1 class VI): DTC
- TUBB2A (tubulin beta 2A class IIa): DTC, TTD
- TUBB2B (tubulin beta 2B class IIb): DTC
- TUBB3 (tubulin beta 3 class III): DTC
- TUBB4A (tubulin beta 4A class IVa): DTC
- TUBB4B (tubulin beta 4B class IVb): DTC
- TUBB6 (tubulin beta 6 class V): DTC
- TUBB8 (tubulin beta 8 class VIII): DTC
